PMC12486367-Supplementary_Data2.pdf-355-ZBTB16_ZBTB16
Homo sapiens, Harmonizome dataset Rummagene Transcription Factor Associations 2026

Study: PMC12486367
Set type: transcription factor
Association: gene-transcription factor associations from automated text-mining of biomedical literature
Measurement: association by text-mining

Genes (59):
- ADHFE1 (alcohol dehydrogenase iron containing 1)
- ADRB2 (adrenoceptor beta 2)
- APOC1 (apolipoprotein C1)
- ATP6V1C2 (ATPase H+ transporting V1 subunit C2)
- CAV2 (caveolin 2)
- CCNC (cyclin C)
- CD300LG (CD300 molecule like family member g)
- CDKL2 (cyclin dependent kinase like 2)
- CHIA (chitinase acidic)
- CTSO (cathepsin O)
- CTSS (cathepsin S)
- CXCL16 (C-X-C motif chemokine ligand 16)
- CYP27A1 (cytochrome P450 family 27 subfamily A member 1)
- CYP27C1 (cytochrome P450 family 27 subfamily C member 1)
- DYNLT1 (dynein light chain Tctex-type 1)
- EPHX1 (epoxide hydrolase 1)
- FLRT3 (fibronectin leucine rich transmembrane protein 3)
- GHITM (growth hormone inducible transmembrane protein)
- GJB1 (gap junction protein beta 1)
- GRK5 (G protein-coupled receptor kinase 5)
- GUCY1A2 (guanylate cyclase 1 soluble subunit alpha 2)
- HSD17B14 (hydroxysteroid 17-beta dehydrogenase 14)
- IL6ST (interleukin 6 cytokine family signal transducer)
- IL7R (interleukin 7 receptor)
- JAML (junction adhesion molecule like)
- KAT2B (lysine acetyltransferase 2B)
- KCNJ15 (potassium inwardly rectifying channel subfamily J member 15)
- KIT (KIT proto-oncogene, receptor tyrosine kinase)
- KLHL27 (kelch like family member 27)
- KLRG2 (killer cell lectin like receptor G2)
- LAMP2 (lysosome associated membrane protein 2)
- LRRFIP1 (LRR binding FLII interacting protein 1)
- MAP3K3 (mitogen-activated protein kinase kinase kinase 3)
- MID1IP1 (MID1 interacting protein 1)
- NR4A2 (nuclear receptor subfamily 4 group A member 2)
- NSL1 (NSL1 component of MIS12 kinetochore complex)
- NT5E (5'-nucleotidase ecto)
- ORAI1 (ORAI calcium release-activated calcium modulator 1)
- PEG10 (paternally expressed 10)
- PTPRS (protein tyrosine phosphatase receptor type S)
- RAP1A (RAP1A, member of RAS oncogene family)
- RFTN1 (raftlin, lipid raft linker 1)
- RTN4RL2 (reticulon 4 receptor like 2)
- SDR16C5 (short chain dehydrogenase/reductase family 16C member 5)
- SECISBP2L (SECIS binding protein 2 like)
- SELENOP (selenoprotein P)
- SEMA6A (semaphorin 6A)
- SLC46A2 (solute carrier family 46 member 2)
- SLIT2 (slit guidance ligand 2)
- SPIRE1 (spire type actin nucleation factor 1)
- TEK (TEK receptor tyrosine kinase)
- TFAP2B (transcription factor AP-2 beta)
- UBB (ubiquitin B)
- UGT2B15 (UDP glucuronosyltransferase family 2 member B15)
- VAMP4 (vesicle associated membrane protein 4)
- WIF1 (Wnt inhibitory factor 1)
- ZBTB10 (zinc finger and BTB domain containing 10)
- ZBTB38 (zinc finger and BTB domain containing 38)
- ZNF580 (zinc finger protein 580)
